Nucleosome assembly
Homo sapiens, Harmonizome dataset Reactome Pathways 2024

The aggregation, arrangement and bonding together of a nucleosome, the beadlike structural units of eukaryotic chromatin composed of histones and DNA. (Gene Ontology, GO_0006334)

Link: https://reactome.org/PathwayBrowser/#/R-HSA-774815
Set type: pathway
Association: protein-pathway associations from curated pathways
Measurement: association by literature curation

Genes (53):
CENPA CENPC CENPH CENPI CENPK CENPL CENPM CENPN CENPO CENPP CENPQ CENPS-CORT CENPT CENPU CENPW CENPX H2AB1 H2AC14 H2AC18 H2AC20 H2AC4 H2AC6 H2AC7 H2AJ H2AX
H2AZ2 H2BC1 H2BC11 H2BC12 H2BC12L H2BC13 H2BC14 H2BC15 H2BC17 H2BC21 H2BC26 H2BC3 H2BC4 H2BC5 H2BC9 H4C1 HJURP ITGB3BP KNL1 MIS18A MIS18BP1 NPM1 OIP5 RBBP4 RBBP7
RSF1 RUVBL1 SMARCA5
